Organism: Homo sapiens
Source: HGNC gene groups

Receptor subfamily 0 group B (2):
NR0B1, NR0B2

Retinoic acid (3):
RARA, RARB, RARG

Thyroid (2):
THRA, THRB

Peroxisome proliferator activated (3):
PPARA, PPARD, PPARG

Receptor subfamily 1 group D (2):
- NR1D1 (nuclear receptor subfamily 1 group D member 1)
- NR1D2 (nuclear receptor subfamily 1 group D member 2)

Receptor subfamily 2 group C (2):
- NR2C1 (nuclear receptor subfamily 2 group C member 1)
- NR2C2 (nuclear receptor subfamily 2 group C member 2)

Receptor subfamily 2 group E (2):
- NR2E1 (nuclear receptor subfamily 2 group E member 1)
- NR2E3 (nuclear receptor subfamily 2 group E member 3)

Receptor subfamily 2 group F (3):
NR2F1, NR2F2, NR2F6

Receptor subfamily 3 group C (4):
- AR (androgen receptor)
- NR3C1 (nuclear receptor subfamily 3 group C member 1)
- NR3C2 (nuclear receptor subfamily 3 group C member 2)
- PGR (progesterone receptor)

Estrogen (2):
ESR1, ESR2

Estrogen related (3):
ESRRA, ESRRB, ESRRG

Receptor subfamily 4 group A (3):
NR4A1, NR4A2, NR4A3

Receptor subfamily 5 group A (2):
- NR5A1 (nuclear receptor subfamily 5 group A member 1)
- NR5A2 (nuclear receptor subfamily 5 group A member 2)

Receptor subfamily 6 group A (1):
- NR6A1 (nuclear receptor subfamily 6 group A member 1)

RAR related orphan (3):
RORA, RORB, RORC

Receptor subfamily 1 group H (4):
NR1H3 NR1H2 NR1H4 NR1H5P

Receptor subfamily 1 group I (3):
NR1I2, NR1I3, VDR

Hepatocyte factor 4 family (2):
- HNF4G (hepatocyte nuclear factor 4 gamma)
- HNF4A (hepatocyte nuclear factor 4 alpha)

Retinoid X (3):
RXRG, RXRA, RXRB

Gene group: Nuclear hormone receptors (NR)
In the field of molecular biology, nuclear receptors are a class of proteins found within cells that are responsible for sensing steroid and thyroid hormones and certain other molecules. In response, these receptors work with other proteins to regulate the expression of specific genes, thereby controlling the development, homeostasis, and metabolism of the organism.  Nuclear receptors have the ability to directly bind to DNA and regulate the expression of adjacent genes, hence these receptors are classified as transcription factors. The regulation of gene expression by nuclear receptors generally only happens when a ligand - a molecule that affects the receptor's behavior - is present. More specifically, ligand binding to a nuclear receptor results in a conformational change in the receptor, which, in turn, activates the receptor, resulting in up-regulation or down-regulation of gene expression.  A unique property of nuclear receptors that differentiates them from other classes of receptors is their ability to directly interact with and control the expression of genomic DNA. As a consequence, nuclear receptors play key roles in both embryonic development and adult homeostasis. As discussed below, nuclear receptors may be classified according to either mechanism or homology. References: PMID:10219237.
Identifier: HGNC group 71
Parent terms: subgroup of Zinc fingers
Child terms with annotated genes: Nuclear receptor subfamily 0 group B (NR0B) (2); Retinoic acid receptors (RAR) (3); Thyroid hormone receptors (THR) (2); Peroxisome proliferator activated receptors (PPAR) (3); Nuclear receptor subfamily 1 group D (NR1D) (2); Nuclear receptor subfamily 2 group C (NR2C) (2); Nuclear receptor subfamily 2 group E (NR2E) (2); Nuclear receptor subfamily 2 group F (NR2F) (3); Nuclear receptor subfamily 3 group C (NR3C) (4); Estrogen receptors (ESR) (2); Estrogen related receptors (ESRR) (3); Nuclear receptor subfamily 4 group A (NR4A) (3); Nuclear receptor subfamily 5 group A (NR5A) (2); Nuclear receptor subfamily 6 group A (NR6A) (1); RAR related orphan receptors (ROR) (3); Nuclear receptor subfamily 1 group H (NR1H) (4); Nuclear receptor subfamily 1 group I (NR1I) (3); Hepatocyte nuclear factor 4 family (HNF4) (2); Retinoid X receptors (RXR) (3)
